Organism: Homo sapiens
Source: MSigDB 2026.2.Hs, GO molecular function

Members (7):
GPX5, PRDX1, PRDX2, PRDX3, PRDX4, PRDX5, SELENOF

Gene list: GOMF_THIOREDOXIN_DEPENDENT_PEROXIREDOXIN_ACTIVITY
thioredoxin-dependent peroxiredoxin activity
Exact source: GO:0140824
